Set: hsa-miR-3921
Species: Homo sapiens
Database: Harmonizome dataset TargetScan Predicted Conserved microRNA Targets
Link: http://www.targetscan.org/cgi-bin/targetscan/vert_70/targetscan.cgi?mirg=hsa-miR-3921
Set type: microRNA
Association: target gene-microRNA associations predicted using conserved miRNA seed sequences
Measurement: association by computational motif search

Genes (388):
VASN CCNDBP1 SAR1B KCNIP1 SEC14L3 PDS5A KLF12 TNFSF4 MTX3 TEX9 AMN1 CCM2 SGCB ERP27 MEA1 SLC4A8 IGSF1 MFRP HLA-DOA PLEKHG4 DSCAML1 MAPK1IP1L NBR1 XKRX R3HDML
YAF2 CNST DELE1 C1QTNF5 SEMA3G TM7SF2 UBE2E3 EGR2 COL26A1 DNMT3B SEPTIN6 ATOH7 LPGAT1 HES5 ERLIN1 CERCAM TCF7 ALKBH1 RRP36 CD244 DUS4L CLASP1 TMEM144 SSBP4 ABTB3
PPP2R3A USP21 SLC35H1 IL27RA POMGNT1 URGCP PPP4R1 KLC4 ATP11B CCDC24 RAP2C DGKG ETV3 WAPL COPS7A HSD11B1L VGLL3 ST3GAL3 MBD6 TP63 DPP10 SET FGFBP3 RNASEL PER2
KIF26A STK4 AQP5 DNAJB2 SNX27 GLP1R KCNIP2 TSPAN5 KRT20 SSR3 ZNF75D ZBED4 LINC01565 ZSCAN2 FAM107A SLC4A3 NHEJ1 KCNQ4 MROH6 FAM20A TRIM63 NOL6 HYCC2 TACC1 VIPR1
NATD1 TMEM120B NLK NCOA7 ZSCAN26 BCL2L11 RIMS2 ADIPOQ TPM4 F2RL1 POLE3 VAX2 UBTF JPH4 CNTNAP1 UVRAG WDR82 LYPD6B ZNF248 RORC BMP2 MFAP3L USP8 CADM3 KCTD10
FNDC4 EGLN2 TRPC5 KAT6A PTPN14 NCS1 MGAT1 GTPBP1 PRKAB2 ZNF362 TCERG1L MXD1 NDRG1 SORCS2 LRP6 CIPC RFC1 TENM3 COL22A1 PLPPR4 USP54 COL5A3 CC2D2B ANKRD40 PIP4K2B
CEMIP SLC24A4 SMAD4 SERBP1 ACADS ANKFY1 UPF1 UGGT1 FBXL20 CNBP PHF8 VPS13C ACTN4 NWD2 RUBCN CRTAP USP30 NFYB UBAP1 NR2C2 TRAF3 LHFPL5 ERCC6L2 CD93 HEYL
TTC17 VAV2 KLHL3 IGSF3 ADGRF2P CIBAR2 CLYBL CORO2A USP42 SAMD4A POLR1D NPAS3 TBKBP1 LENG8 BPNT2 MSTO1 CRKL RAB1A KANSL1 MAP3K2 LDB2 QTMAN ZFYVE26 OLFM3 ARHGEF39
NTM COG5 HCFC1 SDHC APBB2 FAM20B MTMR9 EPHB3 SPTLC2 KCNMA1 DLGAP2 TRIM39 HIC2 RWDD4 EIF2S2 USP12 INSR KLHL21 DKK3 CYRIA BCL9 WIPF3 KALRN CXCL12 PTAFR
ANAPC16 FOXJ2 ZNF879 LMO4 FNDC5 PIGR HHLA1 ALDH1L2 TEX261 NACC2 LEPROTL1 ANGEL1 NFAT5 DHCR24 MANEA STX1B VAPB GOLPH3L ITPRIPL2 TSTD3P ZBTB7A EDNRB ATG13 TXNL4B COL4A4
EDA CCDC191 KCNA6 TMEM108 AP2B1 FAM193B CBX4 VANGL1 SOX11 MAP2K4 NAA80 SLC35D1 SLC9A1 ATG9A PDK3 HEG1 ERBB2 GABPA TP53INP2 ZDHHC9 TCF15 DDX3X MTF1 SPPL3 MLEC
LPP SCUBE3 GMEB2 AQP1 NUFIP2 KIAA0232 GNAT1 CYTH4 CRTC3 FUT9 STRN PXMP4 CENPO ARID2 USP2 LRP8 NOL4L SNX20 TMEM33 PNPO KPNA4 JDP2 LRRC55 PCBP2 CREG2
STXBP4 SLC22A17 ETS2 DLG3 MYO1D SPTBN4 GIGYF2 SBK1 THSD4 NAA60 PLXNA4 IFITM10 STEAP2 ZNF652 BCL2L2 ZFTA LNPK SDR42E1 WIZ DCLK1 AAK1 ABL2 PAQR7 EPB41L1 SLC11A2
RASSF8 MLLT6 ERC1 TREML2 GPAT4 PLEKHM3 ST6GAL1 PKNOX1 RIMS3 BSN SRRM4 CILK1 NMNAT2 LRRC15 LIF EXOC5 HIF1AN SHISA7 LZTS3 NUAK1 PPM1H RNF4 BAZ2A ANTXR2 BNC2
SRL SSH2 MEX3A CLCN5 SYNJ2BP CPLX2 ACVR2B CACNA1E PCDH17 SLC1A4 UBN2 ONECUT2 TNRC6C C17orf75 INKA2 SCN2B ARHGEF12 MAP9 ZHX3 SLCO3A1 RIMKLA XYLT1 ARK2C CDK6 AQP4
ZNF106 MCTS1 DCX WASF2 PRND LMX1B GATAD2B PEX26 THRB N4BP1 SCAMP5 IRGQ ZCCHC24
